Paroxysmal familial ventricular fibrillation
Homo sapiens, DisGeNET, all sources

UMLS: C0340493
Class: Disease or Syndrome

Score 0.3 or more (4):
SCN5A DPP6 KCNE5 KCNQ1

Score 0.1 to 0.3 (2):
RYR2, CACNA1C

Score below 0.1, mostly text-mined (12):
CALM1, ACTN2, CALM2, CALM3, DSG2, PKP2, PICALM, SNAP91, HCN4, RANGRF, SCN3B, PHF12
